microRNA set: multicellular organism aging
Species: Homo sapiens
Database: miEAA, miRPathDB GO Biological process mature

microRNAs (4):
hsa-miR-203a-3p, hsa-miR-223-3p, hsa-miR-572, hsa-miR-663a
